Organism: Drosophila melanogaster
Source: Alliance of Genome Resources disease annotations
Evidence codes: IEA electronic annotation

Associated genes (1):
- Pdss2 (Decaprenyl diphosphate synthase subunit 2): implicated via orthology, IEA based on PDSS2 (Hsa)

Disease: primary coenzyme Q10 deficiency 3
A primary coenzyme Q10 deficiency that has material basis in an autosomal recessive mutation of the PDSS2 gene on chromosome 6q21.
Identifier: DOID:0070240
Synonyms: COQ10D3; PDSS2-related condition
Parent terms: is a coenzyme Q10 deficiency disease
